GO term: pyruvate biosynthetic process
Species: Drosophila melanogaster
Database: Gene Ontology annotations
Description: The chemical reactions and pathways resulting in the formation of pyruvate, 2-oxopropanoate.
Identifier: GO:0042866
Synonyms: pyruvate anabolism; pyruvate biosynthesis; pyruvate formation; pyruvate synthesis
Parent terms: is a pyruvate metabolic process; is a monocarboxylic acid biosynthetic process
Aspect: biological process
Evidence codes: IDA direct assay; IMP mutant phenotype; ISS sequence or structural similarity

Genes annotated directly (3):
- CG13334 (uncharacterized protein): involved in, ISS
- Ldh (Lactate dehydrogenase): involved in, IDA PMID:6819859
- PyK (Pyruvate kinase): involved in, IMP PMID:17159148
